GO term: transposable element silencing by piRNA-mediated heterochromatin formation
Species: Drosophila melanogaster
Database: Gene Ontology annotations
Description: A transposable element silencing mechanism in which a Piwi-associated RNA (piRNA) triggers heterochromatin assembly. Heterochromatin is a chromatin conformation that is refractory to transcription.
Identifier: GO:0141006
Parent terms: is a piRNA-mediated heterochromatin formation; is a transposable element silencing by heterochromatin formation
Aspect: biological process
Evidence codes: IDA direct assay; IGI genetic interaction; IMP mutant phenotype; IPI physical interaction; NAS non-traceable author statement

Genes annotated directly (23):
- Mi-2 (Mi-2): involved in, IMP PMID:32499524
- Ulp1 (Ulp1): involved in, IMP PMID:41167190
- Sumo (Small ubiquitin like modifier): involved in, IDA PMID:41167190
- lwr (lesswright): involved in, IMP PMID:35173350; IMP PMID:41167190
- Su(var)2-10 (Suppressor of variegation 2-10): involved in, IPI with piwi PMID:38308815; IMP PMID:41167190
- mael (maelstrom): involved in, IMP PMID:23159368; IMP PMID:30527661
- Setx (Senataxin): involved in, IMP PMID:41167190
- egg (eggless): involved in, IMP PMID:26472911; IMP PMID:26494711
- arx (asterix): involved in, IGI with Panx PMID:26472911
- wde (windei): involved in, IMP PMID:26472911
- Su(var)205 (Suppressor of variegation 205): involved in, IMP PMID:26472911
- HDAC1 (Histone deacetylase 1): involved in, IMP PMID:32499524
- lncRNA:flam (flamenco): involved in, IMP PMID:31267711
- CoRest (CoRest): involved in, IMP PMID:26472911
- MEP-1 (MEP-1): involved in, IMP PMID:32499524
- sov (small ovary): involved in, IMP PMID:35173350; IMP PMID:41167190
- Pcf11 (Pcf11 cleavage and polyadenylation factor subunit): involved in, IMP PMID:40015272
- Nxt1 (NTF2-related export protein 1): involved in, IMP PMID:33538693; NAS PMID:33574069
- piwi (P-element induced wimpy testis): involved in, IMP (occurs in nucleus) PMID:22065765; IMP PMID:22160707; IMP PMID:23159368; IMP PMID:26472911; 9 more
- ctp (cut up): involved in, IMP PMID:33538693; IMP PMID:33574069; NAS PMID:33574069
- nxf2 (nuclear RNA export factor 2): involved in, IMP PMID:31219034; IMP PMID:31368590; IMP PMID:31384064; IMP PMID:31570835; 4 more
- Panx (Panoramix): involved in, IMP PMID:26472911; IMP PMID:26494711; IDA PMID:31219034; IMP PMID:31570835; 5 more
- Su(var)3-3 (Suppressor of variegation 3-3): involved in, IMP PMID:26472911

Complexes and other annotated entities (1):
- Panoramix-induced co-transcriptional silencing complex: involved in, NAS PMID:33574069
